Organism: Saccharomyces cerevisiae S288C
Source: Saccharomyces Genome Database phenotype annotations

Genes whose perturbation gives this phenotype (1):
- SPS19 (2,4-dienoyl-CoA reductase (NADPH)): null, homozygous diploid PMID:9268358

Phenotype: utilization of carbon source: absent (petroselinate)
Parent terms: is a utilization of carbon source: absent
